Gene set: Amino Acid metabolism(Mus musculus)
Species: Mus musculus (genes given as human orthologs)
Database: Harmonizome dataset WikiPathways Pathways 2014
Link: http://www.wikipathways.org/instance/WP662_r71177
Set type: pathway

Genes (92):
ODC1 EHHADH ASL ACADM CAD HMGCS2 ALDH7A1 TDO2 ACLY GLUL ACO2 SMS GOT2 ASS1 TAT ACAA1 MARS2 P4HA2 GPT2 TPH1 AOC3 FH CPS1 SDS ACSS1
FARSB MMUT ARG1 PDHA1 DLD ASNS SRM DBH HIBADH PCK1 PDHX GLUD1 OGDH SDHD PKM GLS AUH WARS1 HDC PC GSS FAH LDHA FTCD DLST
MCCC1 TH PNMT LARS2 CTH ARG2 HNMT MAOA IARS1 MDH1 HMGCL HAL ADH4 IDH1 EPRS1 ADH5 PDK4 G6PC2 GSR OTC HADH ADH1C PPM1L MDH2 GOT1
ADH7 VARS1 PYCR1 TPO OAT ALDH18A1 ALDH1A1 HIBCH SUCLG1 RARS1 CS MPST BCAT1 SDHA BHMT GCLM DDC
